pore complex
Caenorhabditis elegans, Gene Ontology annotations

A protein complex providing a discrete opening in a membrane that allows the passage of gases and/or liquids.

Identifier: GO:0046930
Synonyms: pore
Parent terms: is a membrane protein complex
Child terms with annotated genes: mitochondrial permeability transition pore complex (7)
Aspect: cellular component
Evidence codes: IDA direct assay

Genes annotated directly (2):
- spp-1 (Saposin B-type domain-containing protein): part of, IDA PMID:22519640
- spp-12 (Saposin B-type domain-containing protein): part of, IDA PMID:22519640

Further genes annotated to more specific terms (7):
- F25B4.7 (ADP/ATP translocase)
- R07E3.4 (ADP/ATP translocase)
- ant-1.3 (ADP/ATP translocase)
- ant-1.2 (ADP/ATP translocase)
- ant-1.1 (ADP/ATP translocase)
- C47E12.2 (ADP/ATP translocase)
- ant-1.4 (ADP/ATP translocase)
